lung lobe morphogenesis
Rattus norvegicus, Gene Ontology annotations

The process in which the anatomical structures of a lung lobe are generated and organized. A lung lobe is a projection that extends from the lung.

Identifier: GO:0060463
Parent terms: is a anatomical structure morphogenesis; part of lung morphogenesis; part of lung lobe development
Child terms with annotated genes: lung lobe formation (1)
Aspect: biological process
Evidence codes: ISO sequence orthology

Genes annotated directly: acts upstream of or within, ISO (7):
- Fgfr2 (fibroblast growth factor receptor 2)
- Foxf1 (forkhead box F1)
- Grhl2 (grainyhead-like transcription factor 2)
- Igf1 (insulin-like growth factor 1)
- Lif (LIF, interleukin 6 family cytokine)
- Shh (sonic hedgehog signaling molecule)
- Tgfbr2 (transforming growth factor, beta receptor 2)

Further genes annotated to more specific terms (1):
Gata4
